# Estradiol-17alpha 3-D-glucuronoside

Organism: Homo sapiens
Source: Harmonizome dataset HMDB Metabolites of Enzymes
Set type: metabolite
Association: protein-metabolite associations by manual literature curation
Measurement: association by literature curation

Genes (12):
- UGT2B17 (UDP glucuronosyltransferase family 2 member B17)
- UGT1A1 (UDP glucuronosyltransferase family 1 member A1)
- UGT2B7 (UDP glucuronosyltransferase family 2 member B7)
- GUSB (glucuronidase beta)
- UGT2B28 (UDP glucuronosyltransferase family 2 member B28)
- UGT2B4 (UDP glucuronosyltransferase family 2 member B4)
- UGT1A4 (UDP glucuronosyltransferase family 1 member A4)
- UGT2B11 (UDP glucuronosyltransferase family 2 member B11)
- UGT1A6 (UDP glucuronosyltransferase family 1 member A6)
- UGT2B15 (UDP glucuronosyltransferase family 2 member B15)
- UGT1A9 (UDP glucuronosyltransferase family 1 member A9)
- UGT2B10 (UDP glucuronosyltransferase family 2 member B10)

Link: http://www.hmdb.ca/metabolites/HMDB10349
